# AMPA selective glutamate receptor signaling pathway

Organism: Sus scrofa
Source: Gene Ontology annotations
Aspect: biological process
Evidence codes: IEA electronic annotation

The series of molecular signals initiated by glutamate binding to an AMPA-selective glutamate receptor on the surface of the target cell, followed by the movement of ions through a channel in the receptor complex, and ending with the regulation of a downstream cellular process, e.g. transcription.

Genes annotated directly (1):
- ADRB2 (adrenoceptor beta 2): involved in, IEA

Identifier: GO:0098990
Parent terms: is a ionotropic glutamate receptor signaling pathway
